Organism: Homo sapiens
Source: Harmonizome dataset GeneRIF Biological Term Annotations
Set type: biological term
Association: gene-biological term associations from literature-supported statements describing functions of genes
Measurement: association by literature curation

Genes (21):
ADIPOQ, AGTR1, APLN, APLNR, ARRB1, ATF4, AVP, BMPR2, COL1A1, CRP, CTNNB1, GHRL, HIF1A, IGF1, LEP, MIR224, NAMPT, OPRK1, PPARG, RETN, TNF

Set: apelin
